DLGAP3
Homo sapiens, miEAA, miRTarBase mature

microRNAs (52):
hsa-miR-125b-2-3p, hsa-miR-1275, hsa-miR-149-3p, hsa-miR-15a-5p, hsa-miR-15b-5p, hsa-miR-16-5p, hsa-miR-1910-3p, hsa-miR-195-5p, hsa-miR-2276-3p, hsa-miR-3191-3p, hsa-miR-3714, hsa-miR-424-5p, hsa-miR-4289, hsa-miR-4447, hsa-miR-4457, hsa-miR-4472, hsa-miR-4477a, hsa-miR-4524a-5p, hsa-miR-4524b-5p, hsa-miR-4525, hsa-miR-4651, hsa-miR-4665-5p, hsa-miR-4694-3p, hsa-miR-4696, hsa-miR-4698,
hsa-miR-4723-5p, hsa-miR-4728-5p, hsa-miR-496, hsa-miR-497-5p, hsa-miR-5010-5p, hsa-miR-503-5p, hsa-miR-513b-5p, hsa-miR-5681b, hsa-miR-5698, hsa-miR-608, hsa-miR-616-3p, hsa-miR-625-5p, hsa-miR-646, hsa-miR-6503-3p, hsa-miR-6511a-5p, hsa-miR-6750-3p, hsa-miR-6756-5p, hsa-miR-6766-5p, hsa-miR-6785-5p, hsa-miR-6795-5p, hsa-miR-6825-5p, hsa-miR-6838-5p, hsa-miR-6870-5p, hsa-miR-6883-5p, hsa-miR-6887-5p,
hsa-miR-7111-5p, hsa-miR-92a-2-5p
